Cell type: Natural killer (NK) cells, Placentas
Species: Mus musculus
Database: singleCellBase
Papers: A single-cell survey of the Human first-trimester placenta and decidua | Single nuclei RNA-seq of Mouse placental labyrinth development
Tissue: Placentas

Markers, PMID 30402542 (2):
Ncam1, Nkg7

Markers, PMID 33141023 (1):
- Cd244a (CD244 molecule A)
